# utilization of carbon source: decreased (sodium citrate)

Organism: Candida albicans SC5314
Source: Candida Genome Database phenotype annotations

Genes whose perturbation gives this phenotype (4):
- ADR1 (DNA-binding transcription factor): null, homozygous diploid, classical genetics, cannot grow on citrate, glutamate, or malate as carbon source PMID:40497710
- HGT17 (Hgt17p): null, homozygous diploid, classical genetics, defective for growth on citrate but not on glutamate, malate, or acetate PMID:40497710
- MDH1 (malate dehydrogenase): null, homozygous diploid, classical genetics, severely growth defective on citrate, mildly growth defective on malate, and presented no defect on  PMID:40497710
- PCK1 (phosphoenolpyruvate carboxykinase): null, homozygous diploid, classical genetics, cannot grow on citrate, glutamate, or malate as carbon source PMID:40497710

Parent terms: is a utilization of carbon source: decreased
